# palmitoyl-(protein) hydrolase activity

Organism: Danio rerio
Source: Gene Ontology annotations
Aspect: molecular function
Evidence codes: IBA biological aspect of ancestor; IEA electronic annotation; ISS sequence or structural similarity

Catalysis of the reaction: palmitoyl-protein + H2O = palmitate + protein.

Genes annotated directly (6):
- abhd17c (abhydrolase domain containing 17C, depalmitoylase): enables, IEA; ISS; IBA
- abhd17aa (abhydrolase domain containing 17A, depalmitoylase a): enables, IEA
- cln5 (CLN5 lysosomal BMP synthase): enables, IEA
- abhd13 (abhydrolase domain containing 13): enables, IBA
- desi1b (desumoylating isopeptidase 1b): enables, IEA
- desi2 (desumoylating isopeptidase 2): enables, IEA; ISS

Genes annotated directly: enables, IEA; IBA (4):
- abhd10a (abhydrolase domain containing 10, depalmitoylase a)
- abhd10b (abhydrolase domain containing 10, depalmitoylase b)
- abhd17ab (abhydrolase domain containing 17A, depalmitoylase b)
- lyplal1 (lysophospholipase like 1)

Identifier: GO:0008474
Synonyms: palmitoyl-protein hydrolase activity; palmitoyl-protein thioesterase activity; palmitoyl-protein thiolesterase activity
Parent terms: is a thiolester hydrolase activity; is a palmitoyl hydrolase activity; is a catalytic activity, acting on a protein
